Gene group: WAP four-disulfide core domain containing (WFDC)
Species: Homo sapiens
Database: HGNC gene groups
Identifier: HGNC group 361

Members (18):
WFDC10B, WFDC13, WFDC11, WFDC6, ANOS1, WFDC10A, PI3, WFDC12, WFDC8, WFDC9, WFIKKN2, EPPIN, SLPI, WFDC1, WFDC2, WFIKKN1, WFDC5, WFDC3
